CEBPG (CCAAT enhancer binding protein gamma) (part 1 of 2)
Homo sapiens, TFLink, small- and large-scale evidence

Targets (7101):
A1BG A1CF A2M A2ML1 AAAS AADAC AADAT AAGAB AAR2 AARS1 AARS2 AASDH AASDHPPT AASS AATF ABCA10 ABCA3 ABCA4 ABCA5 ABCA6 ABCA8 ABCB7 ABCB8 ABCB9 ABCC10
ABCC11 ABCC12 ABCC2 ABCC3 ABCC4 ABCC8 ABCD1 ABCD3 ABCD4 ABCE1 ABCF2 ABCG1 ABHD1 ABHD10 ABHD11 ABHD12 ABHD13 ABHD14A ABHD14B ABHD16A ABHD17B ABHD5 ABHD6 ABI2 ABI3BP
ABITRAM ABLIM2 ABRAXAS1 ABT1 ACAA1 ACACA ACACB ACAD10 ACAD8 ACAD9 ACADSB ACADVL ACAP3 ACBD3 ACBD4 ACD ACE2 ACER2 ACHE ACIN1 ACKR1 ACKR2 ACLY ACOT1 ACOT12
ACOT13 ACOT2 ACOT6 ACOT7 ACOT8 ACOT9 ACOX1 ACOX2 ACOX3 ACP2 ACSL3 ACSL4 ACSL5 ACSL6 ACSM1 ACSM2A ACSM2B ACSM3 ACSM4 ACSM5 ACSS1 ACSS2 ACSS3 ACTB ACTG1
ACTL6B ACTL7A ACTMAP ACTN1 ACTR1A ACTR1B ACTR3 ACTR6 ACVR2A ACY1 ACYP1 ACYP2 ADAM11 ADAM15 ADAM19 ADAM22 ADAM28 ADAM9 ADAMTS1 ADAMTS17 ADAMTSL4 ADAP1 ADAP2 ADAR ADAT1
ADAT2 ADCY10 ADCY7 ADD3 ADGB ADGRA3 ADGRB3 ADGRE1 ADGRF4 ADGRG3 ADH4 ADH6 ADHFE1 ADIPOR1 ADNP ADNP2 ADORA3 ADPGK ADPRM ADRA1A ADRA1D ADRM1 ADSS1 AEBP1 AEBP2
AFAP1L1 AFDN AFF1 AFG2A AFG2B AFM AFMID AFP AGAP1 AGAP3 AGAP6 AGBL2 AGER AGFG1 AGGF1 AGK AGMAT AGO2 AGO3 AGPAT1 AGPAT3 AGPAT4 AGPS AGT AGTPBP1
AGTRAP AGXT AGXT2 AHCTF1 AHCY AHCYL1 AHCYL2 AHI1 AHRR AIDA AIG1 AIMP2 AIRIM AJAP1 AJUBA AK2 AK9 AKAP1 AKAP10 AKAP13 AKAP17A AKAP3 AKAP5 AKAP6 AKAP7
AKNAD1 AKR1A1 AKR1C1 AKR1C2 AKR1C3 AKR1C4 AKR1D1 AKT1S1 AKTIP ALAD ALAS1 ALB ALCAM ALDH18A1 ALDH1A2 ALDH1B1 ALDH1L1 ALDH2 ALDH3A2 ALDH3B1 ALDH4A1 ALDH7A1 ALDOA ALDOC ALG10
ALG10B ALG11 ALG13 ALG14 ALG1L1P ALG3 ALG5 ALG8 ALKBH2 ALKBH3 ALOX5AP ALOXE3 ALPK1 ALPK2 ALPL ALS2 AMACR AMBP AMBRA1 AMDHD1 AMFR AMIGO1 AMIGO2 AMOTL2 AMPD1
AMPD3 ANAPC10 ANAPC13 ANAPC16 ANAPC5 ANG ANGEL1 ANGEL2 ANGPTL1 ANGPTL8 ANK2 ANK3 ANKAR ANKHD1 ANKHD1-EIF4EBP3 ANKIB1 ANKK1 ANKMY1 ANKMY2 ANKRD1 ANKRD11 ANKRD12 ANKRD13A ANKRD13C ANKRD13D
ANKRD16 ANKRD17 ANKRD2 ANKRD20A4P ANKRD24 ANKRD26 ANKRD28 ANKRD33 ANKRD34A ANKRD40 ANKRD42 ANKRD44 ANKRD46 ANKRD53 ANKRD54 ANKRD62 ANKRD9 ANKS1B ANKS3 ANKS6 ANKZF1 ANLN ANO1 ANO10 ANO6
ANO8 ANP32A ANP32B ANTXR2 ANXA13 ANXA2 ANXA2R ANXA3 ANXA4 ANXA9 AOPEP AP1AR AP1B1 AP1G1 AP1M1 AP1S1 AP1S2 AP2A1 AP2A2 AP2B1 AP2S1 AP3B2 AP3M1 AP3M2 AP3S1
AP3S2 AP4B1 AP4M1 AP4S1 AP5Z1 APBA3 APBB1IP APBB2 APC2 APH1B APLF APLP2 APOA1 APOA2 APOA5 APOB APOBEC3A APOBR APOC2 APOC3 APOC4 APOF APOH APOL1 APOL2
APOL6 APOLD1 APOOL APPBP2 APRT AQP3 AQP6 AQP7 AQP8 ARAP1 ARAP3 AREG AREL1 ARF6 ARFGAP1 ARFIP1 ARFIP2 ARFRP1 ARG1 ARG2 ARHGAP11A ARHGAP11B ARHGAP12 ARHGAP19 ARHGAP21
ARHGAP22 ARHGAP23 ARHGAP24 ARHGAP25 ARHGAP26 ARHGAP27 ARHGAP31 ARHGAP33 ARHGAP4 ARHGAP40 ARHGAP45 ARHGEF1 ARHGEF10L ARHGEF12 ARHGEF19 ARHGEF2 ARHGEF26 ARHGEF28 ARHGEF33 ARHGEF37 ARHGEF6 ARHGEF7 ARID1A ARID1B ARID2
ARID3A ARID4A ARID4B ARID5B ARIH1 ARIH2 ARK2C ARL14EP ARL14EPL ARL15 ARL17A ARL4D ARL5B ARL6 ARL6IP1 ARL6IP5 ARL6IP6 ARL8B ARLN ARMC10 ARMC5 ARMC6 ARMC8 ARMH1 ARMH3
ARMH4 ARNT ARPC2 ARPC3 ARPC4 ARPC4-TTLL3 ARPC5 ARPC5L ARPP19 ARRB1 ARRB2 ARRDC1 ARRDC3 ARRDC4 ARSB ARSF ARSG ARSK ARSL ASB1 ASB2 ASB7 ASB8 ASCC1 ASCC2
ASDURF ASF1A ASGR1 ASGR2 ASIC1 ASL ASMTL ASNS ASNSD1 ASPH ASPHD1 ASPSCR1 ASRGL1 ASXL2 ATAD1 ATAD2 ATAD2B ATAD3A ATAD3C ATAD5 ATAT1 ATF3 ATF6 ATF7-NPFF ATF7IP
ATF7IP2 ATG101 ATG12 ATG13 ATG16L1 ATG16L2 ATG2A ATG3 ATG4B ATG5 ATG7 ATG9A ATIC ATL1 ATL3 ATM ATN1 ATOH8 ATP11B ATP13A3 ATP13A4 ATP1A1 ATP1A4 ATP1B1 ATP23
ATP2A2 ATP2B4 ATP2C1 ATP2C2 ATP5F1B ATP5F1D ATP5IF1 ATP5MC1 ATP5MC2 ATP5MC3 ATP5MF ATP5MF-PTCD1 ATP5MJ ATP5PF ATP5PO ATP6AP2 ATP6V0A1 ATP6V0A2 ATP6V0C ATP6V0D1 ATP6V0D2 ATP6V0E2 ATP6V1A ATP6V1B2 ATP6V1D
ATP6V1E2 ATP6V1G2 ATP6V1G2-DDX39B ATP6V1G3 ATP7A ATP7B ATP8A1 ATP8B1 ATP8B3 ATP9B ATPAF1 ATPSCKMT ATR ATRAID ATRNL1 ATXN1 ATXN1L ATXN2 ATXN2L ATXN7 ATXN7L3 ATXN7L3B AUP1 AURKA AURKAIP1
AURKB AUTS2 AVIL AVPI1 AXDND1 AXIN2 AZGP1 AZI2 AZIN1 AZIN2 AZU1 B3GALNT2 B3GALT6 B3GAT3 B4GALT2 B4GALT4 B4GALT5 B9D2 BAALC BACE1 BACH1 BACH2 BAG1 BAG3 BAIAP2
BAIAP2L1 BAK1 BANF1 BANP BAP1 BAP18 BARHL1 BATF2 BATF3 BAX BAZ1A BAZ2A BBC3 BBIP1 BBOX1 BBS1 BBS4 BBX BCAM BCAP31 BCAR3 BCAS2 BCAT1 BCAT2 BCCIP
BCKDHA BCKDK BCL10 BCL11A BCL2L12 BCL2L13 BCL2L14 BCL6 BCL7C BCL9 BCLAF1 BCO2 BCOR BCORL1 BCR BDH1 BDH2 BDP1 BEGAIN BEND3 BEST1 BET1 BFAR BHLHA15 BHLHE40
BHLHE41 BICD2 BICDL1 BICDL2 BICRAL BIN3 BKGD BLCAP BLOC1S1 BLOC1S3 BLOC1S5 BLOC1S5-TXNDC5 BLTP2 BMAL2 BMERB1 BMF BMP7 BNC2 BNIP1 BNIP2 BNIP3 BOD1 BOD1L1 BOLA1 BORA
BORCS5 BORCS7 BORCS7-ASMT BORCS8 BPHL BPIFB2 BPIFC BPNT1 BPTF BRAF BRAP BRCA1 BRCA2 BRD10 BRD2 BRD3OS BRD4 BRD8 BRDT BRF1 BRF2 BRI3BP BRINP3 BRIP1 BRIX1
BRME1 BRMS1 BROX BRSK1 BRSK2 BSDC1 BSG BSN BST1 BST2 BTAF1 BTBD1 BTBD10 BTBD16 BTBD19 BTF3 BTF3L4 BTG1 BTN2A2 BTN3A2 BTN3A3 BUB3 BUD13 BUD31 BZW1
BZW2 C11orf24 C11orf42 C11orf52 C11orf65 C11orf68 C11orf71 C12orf56 C12orf57 C12orf76 C14orf93 C15orf62 C17orf107 C17orf75 C18orf32 C19orf12 C19orf47 C19orf48P C19orf53 C19orf73 C19orf81 C1D C1GALT1 C1orf116 C1orf141
C1orf174 C1orf21 C1orf35 C1orf50 C1orf52 C1orf56 C1orf74 C1QL4 C1QTNF12 C1QTNF6 C1R C1RL C1S C2 C20orf203 C20orf204 C21orf58 C22orf31 C22orf42 C2CD2 C2CD3 C2CD4A C2CD5 C2orf15 C2orf42
C2orf76 C2orf92 C3 C3orf36 C3orf38 C3orf62 C3orf86P C4BPA C4BPB C4orf33 C4orf36 C4orf46 C5 C5AR1 C5orf24 C5orf46 C5orf63 C6 C6orf132 C6orf136 C6orf47 C6orf62 C6orf89 C7orf25 C8A
C8B C8orf33 C8orf76 C8orf82 C8orf88 C8orf89 C9orf152 C9orf43 C9orf72 C9orf85 CA11 CA5A CA8 CAAP1 CAB39 CABLES1 CABLES2 CACFD1 CACNA1A CACNB1 CACUL1 CACYBP CADM2 CALCA CALCB
CALCOCO1 CALCOCO2 CALCRL CALD1 CALHM1 CALHM5 CALM1 CALM2 CALM3 CALR CALR3 CALU CAMK1 CAMK2B CAMK2D CAMK2G CAMKMT CAMP CAMTA2 CAND1 CANT1 CANX CAP1 CAPG CAPN1
CAPN11 CAPN14 CAPN2 CAPN5 CAPRIN2 CAPS2 CAPZA2 CARD10 CARD16 CARD19 CARD6 CARHSP1 CARINH CARMIL2 CARS1 CARS2 CASC3 CASD1 CASK CASP1 CASP10 CASP14 CASP2 CASP4 CASP5
CASP8 CASP9 CASS4 CAST CASTOR3P CASZ1 CAT CATIP CATSPERB CATSPERD CATSPERG CBFA2T2 CBLL1 CBLN3 CBR4 CBS CBX2 CBX4 CBX5 CBX7 CBY1 CBY2 CC2D2B CCAR2 CCDC107
CCDC112 CCDC117 CCDC121 CCDC125 CCDC126 CCDC137 CCDC14 CCDC146 CCDC149 CCDC150 CCDC159 CCDC163 CCDC171 CCDC18 CCDC183 CCDC186 CCDC187 CCDC188 CCDC191 CCDC196 CCDC22 CCDC25 CCDC28A CCDC28A-AS1 CCDC30
CCDC33 CCDC34 CCDC43 CCDC47 CCDC57 CCDC59 CCDC62 CCDC63 CCDC66 CCDC71 CCDC77 CCDC80 CCDC82 CCDC83 CCDC85C CCDC86 CCDC88A CCDC88B CCDC9 CCDC90B CCDC91 CCDC9B CCL16 CCL20 CCL27
CCL28 CCL3L1 CCL4 CCL4L1 CCN2 CCNA2 CCNB1 CCNB1IP1 CCNC CCND1 CCND2 CCND3 CCNE2 CCNG1 CCNG2 CCNH CCNI CCNK CCNL1 CCNL2 CCNP CCNQ CCNT1 CCNT2 CCNY
CCP110 CCR2 CCSAP CCSER2 CCT2 CCT3 CCT5 CCT6A CCT6B CCT7 CCT8 CCZ1 CCZ1B CD14 CD163 CD164 CD248 CD274 CD276 CD2BP2 CD300E CD302 CD3D CD40 CD40LG
CD55 CD59 CD68 CD72 CD80 CD8A CD96 CD99 CDADC1 CDC123 CDC14B CDC16 CDC25A CDC25B CDC25C CDC26 CDC27 CDC37 CDC37L1 CDC40 CDC42 CDC42BPA CDC42BPG CDC42EP1 CDC42EP4
CDC42SE1 CDC45 CDC50A CDC5L CDC6 CDC7 CDCA2 CDCA3 CDCA5 CDCA7 CDCA8 CDCP2 CDH18 CDH26 CDHR1 CDHR2 CDHR4 CDIP1 CDIPT CDK1 CDK11A CDK12 CDK13 CDK16 CDK17
CDK18 CDK19 CDK2AP2 CDK3 CDK4 CDK5RAP1 CDK5RAP2 CDK5RAP3 CDKAL1 CDKL1 CDKL3 CDKL4 CDKN1A CDKN1B CDKN2A CDKN2AIP CDKN2C CDKN2D CDNF CDR2 CDRT4 CDS2 CDT1 CDV3 CEACAM1
CEBPG CEBPZ CECR2 CELA2A CELA2B CELF1 CELSR1 CELSR3 CEMIP CEMP1 CENPC CENPF CENPH CENPI CENPK CENPL CENPM CENPQ CENPT CENPU CENPW CEP104 CEP112 CEP120 CEP152
CEP162 CEP164 CEP250 CEP295 CEP350 CEP44 CEP57L1 CEP63 CEP70 CEP76 CEP78 CEP83 CEPT1 CERCAM CERK CERT1 CES1 CES4A CETN2 CETN3 CFAP107 CFAP119 CFAP144 CFAP20 CFAP206
CFAP221 CFAP276 CFAP298 CFAP298-TCP10L CFAP299 CFAP300 CFAP36 CFAP418 CFAP43 CFAP54 CFAP57 CFAP61 CFAP69 CFAP74 CFAP90 CFAP96 CFB CFD CFDP1 CFHR4 CFLAR CGB1 CGGBP1 CGN CGNL1
CGRRF1 CHAC1 CHAF1A CHCHD1 CHCHD3 CHCHD5 CHCT1 CHD1 CHD1L CHD2 CHD4 CHD6 CHD8 CHD9 CHEK1 CHEK2 CHI3L2 CHID1 CHKA CHLSN CHMP1B CHMP2A CHMP2B CHMP3 CHMP4A
CHMP4C CHN1 CHN2 CHORDC1 CHP1 CHPT1 CHRAC1 CHRM1 CHRNA2 CHRNA4 CHRNA9 CHRNB1 CHST10 CHST12 CHST13 CHST14 CHST15 CHST9 CHSY1 CHTOP CHUK CHURC1 CHURC1-FNTB CIAO1 CIAO2A
CIAO3 CIB1 CIB3 CIBAR2 CIC CIDEC CIITA CIMAP1B CIMIP5 CIPC CISD1 CISH CIT CITED1 CITED2 CITED4 CKAP5 CKS1B CKS2 CLASP1 CLASP2 CLCC1 CLCF1 CLCN3 CLCN4
CLCN5 CLCN7 CLCNKA CLDN1 CLDN12 CLDN14 CLDN16 CLDN22 CLDN24 CLDN7 CLEC16A CLEC2D CLEC3A CLEC4G CLGN CLINT1 CLIP1 CLK1 CLK3 CLK4 CLMP CLN3 CLN5 CLN6 CLN8
CLNS1A CLP1 CLPB CLPP CLPX CLTC CLU CLUH CLVS1 CLYBL CMC1 CMC2 CMSS1 CNBD2 CNDP2 CNGA1 CNIH2 CNKSR3 CNN2 CNN3 CNOT1 CNOT10 CNOT12 CNOT2 CNOT6L
CNOT7 CNOT9 CNP CNPPD1 CNPY2 CNPY4 CNR2 CNST CNTRL CNTROB COA1 COA4 COA5 COA6 COASY COBLL1 COCH COG1 COG2 COG4 COG5 COG7 COL16A1 COL19A1 COL1A1
COL4A2 COL9A1 COL9A2 COLEC11 COLGALT2 COLQ COMMD1 COMMD10 COMMD2 COMMD3 COMMD3-BMI1 COMMD4 COMMD5 COMMD6 COMMD9 COMTD1 COPA COPB1 COPS2 COPS4 COPS5 COPS7A COPS7B COPS8 COQ10A
COQ10B COQ2 COQ4 COQ5 COQ6 COQ7 COQ8A COQ8B CORO1A CORO2A CORO2B CORO7 CORO7-PAM16 COTL1 COX10 COX11 COX14 COX16 COX18 COX19 COX20 COX4I1 COX5B COX6A1 COX6B1
COX7A2 COX7A2L COX7B COX8A COXFA4 CP CPB2 CPD CPE CPEB1 CPEB2 CPEB3 CPED1 CPLANE1 CPM CPN2 CPNE1 CPNE4 CPNE6 CPOX CPS1 CPSF1 CPSF2 CPSF4 CPSF4L
CPSF6 CPT1A CPT2 CPTP CRACD CRACR2B CRADD CRAMP1 CRAT CRB1 CRBN CRCP CREB1 CREB3 CREB3L1 CREB5 CREBBP CREBL2 CREBZF CREG1 CRELD1 CREM CRH CRHR1 CRIM1
CRIPT CRIPTO CRK CRKL CRNKL1 CRPPA CRYBG1 CRYBG2 CRYGN CRYZ CRYZL1 CS CSDE1 CSF3 CSF3R CSGALNACT1 CSH1 CSK CSMD1 CSMD3 CSNK1A1 CSNK1D CSNK1G2 CSNK1G3 CSNK2A1
CSPP1 CST7 CST9 CSTA CSTF1 CSTF3 CSTPP1 CT45A10 CTC1 CTDP1 CTDSP1 CTDSP2 CTF1 CTH CTNNA1 CTNNA3 CTNNB1 CTNND1 CTPS1 CTPS2 CTR9 CTRB1 CTSA CTSB CTSC
CTSD CTSH CTSL CTSS CTSV CTTN CTTNBP2 CTU1 CTU2 CTXN2 CUEDC1 CUEDC2 CUL1 CUL2 CUL3 CUL4A CUL7 CUTC CUX1 CWC25 CWC27 CWF19L2 CXADR CXCL12 CXCL2
CXCL8 CXXC1 CXXC5 CYB561 CYB561A3 CYB5A CYB5D1 CYB5D2 CYB5R1 CYB5R4 CYBA CYCS CYFIP2 CYGB CYLD CYP11A1 CYP19A1 CYP1A1 CYP24A1 CYP27A1 CYP2C8 CYP2S1 CYP2W1 CYP3A43 CYP4A11
CYP4F12 CYP4F3 CYP4V2 CYP7A1 CYP8B1 CYREN CYSTM1 CYTH1 CZIB DAAM1 DACT3 DAG1 DAGLB DALRD3 DAP3 DAPK2 DAPK3 DAPP1 DARS2 DAXX DAZAP1 DAZAP2 DBF4 DBI DBNDD1
DBNL DBP DBT DCAF11 DCAF17 DCAF4 DCAF8 DCAKD DCBLD2 DCDC2 DCHS2 DCLRE1B DCLRE1C DCP1A DCP1B DCSTAMP DCT DCTN1 DCTN2 DCTN3 DCTN4 DCTPP1 DCUN1D2 DCUN1D3 DCUN1D4
DCUN1D5 DDB2 DDC DDHD2 DDIAS DDIT3 DDIT4 DDR1 DDRGK1 DDT DDX1 DDX10 DDX18 DDX19A DDX19B DDX25 DDX27 DDX28 DDX31 DDX39B DDX41 DDX42 DDX47 DDX51 DDX52
DDX54 DDX55 DDX59 DDX6 DECR2 DEDD2 DEF6 DEFB1 DEFB121 DEFB133 DEFB134 DEGS1 DELE1 DENND10 DENND11 DENND1B DENND2A DENND2B DENND2C DENND2D DENND4B DENND6A DEPDC4 DEPDC7 DEPP1
DESI1 DFFA DFFB DGAT1 DGAT2 DGCR8 DGKA DGKD DGKE DGUOK DHDDS DHODH DHPS DHRS11 DHRS12 DHRS13 DHRS2 DHRS4L2 DHRS7B DHRS9 DHRSX DHX15 DHX30 DHX34 DHX57
DHX8 DIAPH1 DIAPH2 DIAPH3 DIDO1 DIMT1 DIP2B DIP2C-AS1 DIPK1A DIRAS1 DIS3L2 DISC1 DISP3 DIXDC1 DKC1 DKK3 DKKL1 DLC1 DLD DLEU1 DLG2 DLG4 DLGAP4 DLL1 DLL3
DLX1 DLX4 DLX6 DMAC2 DMAC2L DMAP1 DMBX1 DMD DMGDH DMKN DMRTB1 DMTF1 DMTN DMXL1 DMXL2 DNA2 DNAAF11 DNAAF19 DNAAF3 DNAAF8 DNAH11 DNAH14 DNAI1 DNAI7 DNAJA3
DNAJB11 DNAJB12 DNAJB2 DNAJB9 DNAJC10 DNAJC11 DNAJC12 DNAJC14 DNAJC16 DNAJC17 DNAJC19 DNAJC2 DNAJC24 DNAJC25 DNAJC25-GNG10 DNAJC27 DNAJC28 DNAJC3 DNAJC5B DNASE1 DNASE1L3 DNASE2 DNHD1 DNLZ DNM1L
DNM2 DNMT1 DNMT3A DNPEP DNPH1 DNTTIP1 DOC2B DOCK11 DOCK6 DOCK7 DOCK8 DOCK8-AS1 DOHH DOK5 DOLK DOP1A DOP1B DORIP1 DOT1L DPAGT1 DPEP1 DPF3 DPH1 DPH3 DPM1
DPP3 DPP8 DPP9 DPY19L1 DPYSL2 DR1 DRAM1 DRAM2 DRAP1 DRC12 DRC2 DRC3 DRC4 DRC8 DRC9 DRG2 DROSHA DSE DSG3 DSP DST DSTYK DTL DTNA DTWD1
DTX2 DTX3L DTX4 DUS1L DUS2 DUS3L DUS4L DUSP1 DUSP10 DUSP11 DUSP13B DUSP16 DUSP23 DUSP6 DUSP9 DUT DVL2 DXO DYM DYNC1LI1 DYNC2H1 DYNC2LI1 DYNLL1 DYNLRB1 DYNLT2
DYNLT3 DYNLT4 DYRK4 DYSF DZANK1 E2F1 E2F2 E2F3 E2F4 E4F1 EAF2 EARS2 EBAG9 EBF4 EBLN1 EBLN2 EBPL ECD ECE2 ECH1 ECHDC1 ECHDC2 ECHDC3 ECI2 ECPAS
ECSIT ECT2 EDC3 EDC4 EDEM1 EDEM2 EDF1 EDRF1 EEA1 EED EEF1A1 EEF1AKMT1 EEF1AKMT2 EEF1AKMT4 EEF1AKMT4-ECE2 EEF1B2 EEF1D EEF2 EEF2K EEF2KMT EEFSEC EEIG1 EEPD1 EFCAB13 EFCAB7
EFHC1 EFHD1 EFL1 EFNA1 EFNB1 EFR3A EFR3B EFTUD2 EGLN1 EGLN2 EGLN3 EGR1 EHBP1 EHD1 EHD2 EHD3 EHD4 EHF EHHADH EHMT1 EI24 EID1 EID2B EIF1 EIF1AD
EIF1AY EIF2AK3 EIF2AK4 EIF2B1 EIF2B4 EIF2B5 EIF2D EIF2S1 EIF2S2 EIF2S3 EIF3A EIF3B EIF3D EIF3E EIF3F EIF3H EIF3I EIF3J EIF3L EIF3M EIF4A1 EIF4A3 EIF4B EIF4E EIF4E2
EIF4EBP3 EIF4ENIF1 EIF4G2 EIF4G3 EIF5 EIF5A EIF5A2 EIF5B EIPR1 ELAC1 ELAPOR1 ELF1 ELF3 ELK4 ELL ELL3 ELMO1 ELMOD2 ELN ELOC ELOVL2 ELOVL6 ELP1 ELP2 ELP3
EMC1 EMC3 EMC4 EMC7 EMC8 EMC9 EME1 EMG1 EML1 EML6 EMP2 EMSY ENAH ENC1 ENDOG ENDOV ENGASE ENKD1 ENKUR ENO1 ENO3 ENPEP ENPP1 ENPP3 ENPP6
ENSA ENTPD4 ENTPD6 ENTR1 EOLA1 EP300 EPAS1 EPB41 EPB41L4B EPB41L5 EPC2 EPHA1 EPHA2 EPHB4 EPHX1 EPM2A EPM2AIP1 EPO EPOR EPPIN EPRS1 EPS15 EPS8 EPS8L2 EPS8L3
ERAP1 ERBB2 ERBB3 ERBB4 ERC2 ERCC1 ERCC4 ERCC5 ERCC6L2 ERG28 ERGIC1 ERGIC2 ERGIC3 ERI1 ERI2 ERICH1 ERLIN2 ERMARD ERMN ERRFI1 ERVFRD-1 ERVK3-1 ESAM ESCO1 ESF1
ESPL1 ESPN ESRP1 ESRRA ESYT1 ESYT2 ESYT3 ETF1 ETFDH ETNK1 ETNK2 ETS2 ETV4 ETV5 ETV6 EVA1A EVA1B EVC EVC2 EVI2B EVI5 EVL EVPL EVPLL EWSR1
EXD1 EXD2 EXD3 EXO1 EXOC2 EXOC3L1 EXOC3L4 EXOC6B EXOSC3 EXOSC4 EXOSC5 EXOSC6 EXOSC7 EXOSC8 EXOSC9 EXT1 EXT2 EXTL1 EXTL2 EXTL3 EYA1 EYS F10 F11R F12
F13B F2 F2RL3 F5 F7 F8 FAAH2 FAAP20 FADD FADS1 FADS3 FAF1 FAH FAIM2 FAM107A FAM107B FAM110A FAM111A FAM114A2 FAM117A FAM120B FAM131A FAM135A FAM135B FAM13A
FAM149B1 FAM151B FAM156A FAM162B FAM167A FAM168A FAM171A2 FAM177A1 FAM181A FAM184A FAM185A FAM186A FAM187A FAM193A FAM20C FAM216A FAM219A FAM219B FAM227B FAM228A FAM228B FAM229B FAM234A FAM234B FAM24B
FAM3B FAM43A FAM53B FAM53C FAM76A FAM76B FAM78A FAM86B1 FAM86B2 FAM89A FAN1 FANCA FANCB FANCC FANCD2 FANCI FANCL FANCM FANK1 FAR2 FARP1 FARP2 FARSA FAS FASLG
FASTKD3 FASTKD4 FAT1 FAXDC2 FBL FBLIM1 FBLL1 FBLN1 FBN3 FBP2 FBRS FBXL12 FBXL13 FBXL17 FBXL18 FBXL20 FBXL4 FBXL5 FBXL9P FBXO11 FBXO15 FBXO16 FBXO17 FBXO22 FBXO24
FBXO25 FBXO27 FBXO3 FBXO31 FBXO32 FBXO38 FBXO4 FBXO46 FBXO48 FBXW11 FBXW7 FBXW9 FCF1 FCGR2A FCGRT FCHSD2 FCRLA FCRLB FDPS FDX1 FDX2 FDXR FEM1A FER FERMT2
FEZF1 FFAR2 FFAR3 FFAR4 FGA FGB FGD2 FGD3 FGD4 FGF14 FGF21 FGF9 FGFR1 FGFR2 FGFR4 FGG FGGY FGL1 FGR FHAD1 FILIP1 FILIP1L FIS1 FKBP14 FKBP15
FKBP1A FKBP3 FKBP7 FKBP8 FKBP9 FKBPL FKSG49 FKSG54 FKSG59 FKTN FLACC1 FLAD1 FLNA FLNB FLOT1 FLRT3 FLT3LG FLVCR1 FLVCR2 FLYWCH1 FMC1 FMN1 FMNL1 FMNL3 FMO1
FMO4 FN1 FNBP1 FNBP4 FNDC3B FNDC4 FNDC7 FNTB FOCAD FOS FOSB FOSL1 FOSL2 FOXA2 FOXF2 FOXG1 FOXI1 FOXJ3 FOXM1 FOXN2 FOXN3 FOXO1 FOXO6 FOXP1 FOXP2
FOXQ1 FOXR1 FOXRED2 FPGS FPR1 FRA10AC1 FRAS1 FRAT1 FREM1 FRG1 FRMD4B FRMD8 FRRS1 FRRS1L FRS3 FRYL FSAF1 FSD1 FSIP1 FSIP2 FST FSTL4 FTL FUNDC2 FUT1
FUT3 FUT5 FUT6 FUZ FXN FXR2 FXYD1 FXYD2 FXYD6 FYN FZD4 FZD5 FZR1 G0S2 G2E3 G3BP1 G6PC1 G6PC3 G6PD GAB2 GAB3 GABARAP GABARAPL1 GABARAPL2 GABBR2
GABPA GABPB1 GABRA5 GABRE GAD1 GADD45A GADD45B GADD45GIP1 GALE GALK2 GALM GALNT10 GALNT11 GALNT12 GALNT14 GALNT2 GALNT4 GALNT7 GALNT9 GANC GAPDH GAR1 GARIN2 GARNL3 GARRE1
GARS1 GART GAS2 GAS7 GAST GATA2 GATAD2A GATC GATM GBA1 GBE1 GBF1 GBP1 GBP2 GBP3 GBP5 GC GCA GCC1 GCC2 GCDH GCHFR GCKR GCLC GCLM
GCM1 GCNT2 GCNT3 GDAP2 GDF15 GDF9 GDI2 GDPD1 GDPD5 GDPGP1 GEMIN5 GEMIN6 GEMIN7 GET1 GET3 GET4 GFER GFI1 GFM1 GFM2 GFOD1 GFOD2 GFPT1 GFPT2 GFUS
GGA1 GGCT GGH GGNBP2 GGT1 GGT5 GHITM GHRHR GHRL GID8 GIGYF2 GIMAP5 GIN1 GINM1 GINS1 GIPR GJB3 GLB1 GLB1L3 GLCCI1 GLDN GLG1 GLI1 GLI2 GLIPR1
GLOD4 GLOD5 GLRA1 GLRB GLRX3 GLS2 GLT8D2 GLTPD2 GLUD1 GLYATL1 GLYCTK GLYR1 GMCL1 GMDS GMEB2 GMFB GMNN GNA14 GNAI2 GNAI3 GNAL GNAS GNAT1 GNB1L GNB2
GNB4 GNB5 GNG4 GNG5 GNGT1 GNL1 GNL3 GNS GOLGA1 GOLGA2 GOLGA4 GOLGA5 GOLGA7 GOLGA8A GOLIM4 GOLM2 GOLPH3 GOLT1A GON4L GON7 GORAB GORASP2 GOSR1 GOT1 GPALPP1
GPAM GPANK1 GPAT3 GPAT4 GPATCH11 GPATCH2L GPATCH3 GPATCH4 GPBP1L1 GPC6 GPD1 GPD1L GPER1 GPHN GPHRA GPHRB GPI GPLD1 GPM6B GPN1 GPN3 GPR108 GPR137 GPR146 GPR156
GPR160 GPR180 GPR35 GPR37L1 GPR6 GPR62 GPR85 GPRC5B GPRC5C GPRIN3 GPS1 GPS2 GPSM2 GPT GPT2 GPX2 GPX5 GPX8 GRAMD1A GRAMD1C GRAMD2B GRAP2 GRB10 GREB1 GRHL2
GRIA2 GRIN3B GRINA GRIP2 GRIPAP1 GRK3 GRM1 GRM2 GRWD1 GSDMC GSDMD GSE1 GSK3A GSPT1 GSTCD GSTK1 GSTO1 GSTO2 GSX1 GSX2 GTF2A1 GTF2E2 GTF2F1 GTF2F2 GTF2H2C
GTF2H3 GTF2I GTF3A GTF3C1 GTF3C2 GTF3C3 GTPBP10 GTPBP2 GTPBP3 GTPBP8 GUCA1A GUCD1 GUCY2D GUK1 GULP1 GUSB GVQW3 GXYLT1 GYG1 GYPB GYPC GYS1 GZF1 H1-0 H2AC11
H2AC25 H2AC4 H2AC6 H2AC7 H2AZ2 H2BC11 H2BC12 H2BC15 H2BC17 H2BC18 H2BC21 H2BC4 H3C1 H4C1 H6PD HAAO HABP2 HABP4 HACE1 HACL2 HAGH HAL HAMP HAPLN1 HAPLN2
HAPSTR1 HAUS2 HAUS4 HAUS5 HAUS6 HAUS7 HAUS8 HAVCR1 HAX1 HBB HBEGF HBG1 HBM HBP1 HBS1L HCAR1 HCAR2 HCAR3 HCFC1R1 HDAC11 HDAC2 HDAC3 HDAC4 HDAC5 HDAC7
HDAC8 HDDC2 HDGF HDGFL3 HDLBP HEATR5A HEATR5B HEBP2 HECTD1 HECTD3 HECW1 HEG1 HELQ HELZ2 HEMK2 HERC3 HERC4 HERPUD1 HERPUD2 HES4 HEXA HEXB HEXD HEXIM2 HGD
HGFAC HHIPL2 HIBCH HIC2 HID1 HIF1AN HIGD2A HINT1 HINT2 HIP1 HIPK1 HIPK3 HIRA HIRIP3 HIVEP1 HIVEP2 HJV HK1 HK2 HLA-DMA HLA-DMB HLA-DPA1 HLA-DRB1 HM13 HMBOX1
HMBS HMCN1 HMCN2 HMG20A HMG20B HMGA1 HMGA2 HMGB1 HMGB2 HMGCL HMGCR HMGN2 HMGN4 HMGXB3 HMMR HMOX1 HMOX2 HMX3 HNF1B HNF4G HNMT HNRNPA1 HNRNPA3 HNRNPC HNRNPD
HNRNPF HNRNPH1 HNRNPH3 HNRNPL HNRNPLL HNRNPU HNRNPUL1 HNRNPUL2 HNRNPUL2-BSCL2 HOATZ HOMER1 HOMER2 HOOK2 HOXA5 HOXB5 HOXB9 HOXC6 HOXC9 HOXD11 HOXD3 HP HP1BP3 HPCAL1 HPD HPDL
HPN HPR HPS4 HPS6 HPX HRCT1 HRG HRK HS3ST2 HSBP1L1 HSCB HSD11B1L HSD17B1 HSD17B11 HSD17B12 HSD17B2 HSD17B4 HSD17B7 HSDL2 HSF2BP HSF4 HSH2D HSP90AA1 HSPA14 HSPA1A
HSPA1B HSPA2 HSPA4 HSPA4L HSPA5 HSPA8 HSPA9 HSPB6 HSPB7 HSPBAP1 HSPBP1 HSPH1 HTD2 HTR1A HTR1D HTR1F HTR3E HTR5A HTR7 HTRA2 HUS1 HVCN1 HYAL3 HYAL4 HYCC2
HYPK IARS1 IBTK ICAM1 ICAM3 ICAM4 ICE1 ID2 IDH1 IDH3A IDH3B IDO1 IDUA IER2 IER3IP1 IFI16 IFIH1 IFIT2 IFIT3 IFITM2 IFITM3 IFNAR1 IFNGR1 IFRD1 IFT122
IFT172 IFT20 IFT22 IFT38 IFT46 IFT52 IFT56 IFT57 IFT70B IFT74 IFT80 IFT81 IFTAP IGF1R IGF2 IGF2BP2 IGF2R IGFBP1 IGFL2 IGFLR1 IGHMBP2 IGHV1-3 IGLJ2 IGLV11-55 IGLV2-8
IGLV3-10 IGLV5-45 IGLV6-57 IGSF1 IGSF9 IK IKBKE IKBKG IKZF1 IKZF3 IKZF4 IKZF5 IL10RA IL10RB IL13RA1 IL16 IL17B IL18RAP IL19 IL1B IL1R1 IL1RAP IL1RN IL20 IL20RB
IL21R IL23A IL31RA IL32 IL33R IL34 IL3RA IL4 IL40 IL4R IL5 IL5RA IL6 IL6R IL6ST ILF2 ILF3 ILRUN IMMT IMP3 IMP4 IMPA1 IMPA2 IMPDH2 INAVA
INCENP INF2 ING1 ING3 ING4 INHA INHBC INHBE INKA2 INO80B INO80B-WBP1 INO80C INO80D INO80E INPP1 INPP5B INPP5K INSR INTS11 INTS12 INTS3 INTS5 INTS7 INTS9 INTU
IP6K2 IPMK IPO11 IPO13 IPO8 IQANK1 IQCB1 IQCH IQCK IQCN IQGAP1 IQGAP2 IQSEC1 IRAG2 IRAK4 IREB2 IRF2 IRF2BP1 IRF2BPL IRF9 IRGC IRS1 IRX5 IRX6 ISCU
ISG15 ISG20 ISG20L2 ISL2 ISLR2 ISOC1 ISOC2 IST1 ISY1 ITFG2 ITGA1 ITGA2B ITGA5 ITGA6 ITGA7 ITGA9 ITGAL ITGB1 ITGB1BP2 ITGB2 ITGB3BP ITGB5 ITIH2 ITM2A ITM2B
ITPKA ITPR1 ITPR2 ITPR3 ITPRID2 ITPRIP ITSN1 ITSN2 IVD IVNS1ABP IWS1 IZUMO4 JADE2 JAG1 JAGN1 JAK1 JAK3 JAZF1 JDP2 JMJD4 JMJD6 JMY JOSD1 JOSD2 JPH2
JPT2 JRK JSRP1 JTB JUNB KAAG1 KANK1 KANK4 KANSL1 KANSL1L KANSL2 KANSL3 KAT14 KAT5 KAT7 KAT8 KATNA1 KATNB1 KATNBL1 KAZALD1 KBTBD3 KBTBD4 KBTBD6 KBTBD7 KCNB1
KCNC3 KCNH6 KCNJ11 KCNJ16 KCNK1 KCNK12 KCNK2 KCNK7 KCNMA1 KCNMB2 KCNMB3 KCNQ2 KCNT2 KCTD11 KCTD13 KCTD14 KCTD15 KCTD16 KCTD2 KCTD20 KCTD3 KCTD5 KCTD6 KCTD7 KCTD9
KDF1 KDM1A KDM2A KDM3A KDM3B KDM5A KDM5B KDM5C KDM6B KDSR KEAP1 KHDRBS1 KHDRBS3 KHK KHNYN KIAA0232 KIAA0319 KIAA0319L KIAA0586 KIAA0753 KIAA0825 KIAA1143 KIAA1217 KIAA1328 KIAA1586
KIAA1958 KIAA2012 KICS2 KIF11 KIF15 KIF16B KIF17 KIF18A KIF18B KIF1A KIF20A KIF20B KIF23 KIF24 KIF27 KIF2A KIF3A KIF5A KIF5C KIF9 KIFBP KIFC1 KIFC2 KIFC3 KISS1R
KLC1 KLC2 KLC4 KLF11 KLF13 KLF4 KLF5 KLF6 KLHDC1 KLHDC2 KLHDC4 KLHDC7A KLHL12 KLHL17 KLHL18 KLHL20 KLHL21 KLHL22 KLHL23 KLHL24 KLHL27 KLHL30 KLHL38 KLHL41 KLHL7
KLK10 KLLN KLRG1 KMO KMT2A KMT2C KMT2E KMT5A KMT5C KNG1 KNL1 KNOP1 KNSTRN KNTC1 KPNA1 KPNA2 KPNA6 KPNA7 KPNB1 KRABD3 KRAS KRCC1 KREMEN1 KRI1 KRIT1
KRR1 KRT12 KRT17 KRT18 KRT19 KRT23 KRT34 KRT79 KRT8 KRTAP1-5 KRTAP10-5 KRTAP19-3 KRTAP19-7 KRTAP2-3 KRTAP2-4 KRTAP20-1 KRTAP3-1 KRTAP4-3 KRTAP5-3 KRTAP5-7 KRTAP9-6 KRTCAP2 KSR1 KSR2 KTI12
KYAT1 KYNU L1TD1 L3MBTL1 L3MBTL2 LACTBL1 LAD1 LAIR1 LAMA1 LAMA4 LAMB4 LAMC3 LAMP1 LAMP2 LAMP5 LAMTOR3 LAMTOR4 LANCL1 LAP3 LAPTM4A LARGE1 LARP1 LARP7 LARS1 LARS2
LASP1 LAX1 LBHD1 LBP LCAT LCK LCLAT1 LCMT1 LCMT2 LCN12 LCN2 LCN8 LCOR LDAH LDB3 LDHA LDHD LDLR LDLRAD1 LDLRAD4 LEMD3 LENG1 LEO1 LEP LETM2
LETMD1 LFNG LGALS2 LGALS7 LGALS8 LGALSL LGI1 LGMN LGR4 LGR5 LHFPL2 LHFPL4 LHFPL5 LHX3 LHX6 LIAS LIFR LIG3 LIG4 LILRA1 LILRA2 LIMD1 LIMK2 LIMS1 LIN28B
LIN37 LIN54 LIN7B LIN7C LIN9 LINS1 LIPC LIPE LIPT1 LITAFD LLGL2 LLPH LMAN1L LMAN2 LMBR1 LMBR1L LMBRD1 LMF1 LMF2 LMNB1 LMNTD2 LMO2 LMO4 LMO7 LNP1
LOC102724560 LOC114841037 LOC730098 LONP1 LONP2 LONRF1 LONRF3 LOX LOXL4 LPAR2 LPAR6 LPCAT3 LPIN1 LPIN2 LPIN3 LPO LPP LPXN LRBA LRCH2 LRCH3 LRCH4 LRG1 LRIF1 LRIG1
LRIG2 LRIG3 LRMDA LRP10 LRP12 LRP1B LRP4 LRRC17 LRRC23 LRRC27 LRRC28 LRRC36 LRRC37A3 LRRC40 LRRC41 LRRC42 LRRC49 LRRC4C LRRC56 LRRC57 LRRC59 LRRC61 LRRC63 LRRC75B LRRC8A
LRRC9 LRRCC1 LRRD1 LRSAM1 LRTOMT LSAMP LSG1 LSM11 LSM12 LSM2 LSM4 LSM7 LSMEM1 LSR LTA4H LTAP1 LTB4R2 LTBP1 LTBP3 LTBR LTN1 LTO1 LTV1 LUC7L LUC7L2
LURAP1L LVRN LY6G5C LY9 LYAR LYL1 LYPD3 LYPD5 LYPLA1 LYPLAL1 LYRM1 LYRM7 LYRM9 LYSMD1 LYST LYZ LZIC LZTFL1 M6PR MAB21L3 MAB21L4 MACF1 MAD1L1 MAD2L1 MAD2L1BP
MAEL MAF MAFB MAFG MAFK MAG MAGEA10 MAGEF1 MAGEH1 MAGI2 MAGOH MAGOHB MAGT1 MAIP1 MAK16 MAL2 MAMDC2 MAMDC4 MAML2 MAML3 MAN1A1 MAN1A2 MANBAL MANF MANSC1
MAP1LC3B MAP2K1 MAP2K2 MAP2K3 MAP2K4 MAP2K6 MAP3K11 MAP3K12 MAP3K13 MAP3K19 MAP3K20 MAP3K3 MAP3K5 MAP3K6 MAP3K7 MAP3K7CL MAP3K8 MAP4 MAP4K1 MAP4K2 MAP4K3 MAP4K4 MAP4K5 MAP7D3 MAPDA
MAPK10 MAPK11 MAPK13 MAPK14 MAPK4 MAPK6 MAPK8IP2 MAPK9 MAPKAPK3 MAPKAPK5 MAPKBP1 MAPRE3 MARCHF1 MARCHF2 MARCHF3 MARCHF4 MARCHF5 MARCHF6 MARCHF8 MARF1 MARK2 MARK4 MARS1 MARVELD1 MASP1
MASP2 MAST3 MASTL MAT1A MAT2A MATCAP1 MATCAP2 MATK MATN2 MATN3 MAU2 MAZ MBD4 MBD6 MBIP MBLAC1 MBNL1 MBNL3 MBTD1 MBTPS1 MBTPS2 MCAM MCAT MCC MCCC1
MCF2L MCF2L2 MCL1 MCM10 MCM3 MCM3AP MCM5 MCM7 MCM8 MCMBP MCOLN1 MCRIP2 MCTP1 MCTS1 MCU MDC1 MDH1 MDH2 MDM2 MDM4 MDP1 ME2 MECOM MECP2 MECR
MED1 MED12L MED15 MED17 MED18 MED22 MED23 MED24 MED25 MED27 MED28 MED29 MED30 MED4 MED8 MEF2B MEF2C MEF2D MEFV MEGF11 MEGF8 MEIG1 MEIOB MEIS1 MEIS2
MELTF MEMO1 MEST MET METAP1 METAP2 METRN METTL14 METTL15 METTL16 METTL23 METTL25 METTL25B METTL2B METTL3 METTL4 METTL8 METTL9 MEX3D MFAP1 MFAP3 MFAP3L MFAP4 MFF MFNG
MFRP MFSD12 MFSD2A MFSD2B MFSD6 MFSD8 MGAT1 MGAT2 MGAT4A MGAT4B MGAT5 MGME1 MGRN1 MGST1 MGST3 MIA2 MIB1 MICAL2 MICAL3 MICALL1 MICB MICU1 MID1IP1 MIDEAS MIDN
MIER1 MIER3 MIF4GD MIGA1 MIGA2 MILR1 MIMS1 MINDY1 MIOS MIPOL1 MIS12 MIS18BP1 MISP3 MITD1 MITF MIX23 MKI67 MKKS MKLN1 MKNK1 MKNK2 MKRN1 MKRN2 MKS1 MLC1
MLEC MLH1 MLH3 MLIP MLLT1 MLLT3 MLST8 MLXIP MMAB MMACHC MMD MMP15 MMP19 MMP2 MMS19 MMUT MNAT1 MNMIP1 MNT MOB3A MOB4 MOCS1 MOCS3 MOGAT3 MOGS
MOK MON1A MON1B MORC2 MORC3 MORC4 MORF4L2 MORN1 MORN2 MORN4 MORN5 MOSMO MOSPD2 MOSPD3 MOV10 MPC1 MPC2 MPDZ MPG MPHOSPH10 MPHOSPH9 MPIG6B MPND MPP1 MPPE1
MPST MPV17 MPV17L2 MPZ MPZL1 MR1 MRAP MRAS MRC2 MRFAP1 MRGPRX3 MRM3 MROH2A MROH8 MRPL1 MRPL12 MRPL13 MRPL15 MRPL16 MRPL17 MRPL18 MRPL2 MRPL20 MRPL21 MRPL22
MRPL24 MRPL27 MRPL28 MRPL3 MRPL30 MRPL35 MRPL38 MRPL39 MRPL4 MRPL40 MRPL43 MRPL44 MRPL45 MRPL46 MRPL51 MRPL53 MRPL54 MRPL55 MRPL57 MRPL58 MRPS10 MRPS11 MRPS12 MRPS15 MRPS16
